gallbladder cancer
Xenopus laevis, Alliance of Genome Resources disease annotations

A biliary tract cancer that is located in the gallbladder.

Identifier: DOID:3121
Synonyms: cancer of gallbladder; gallbladder Ca; gall bladder cancer; gall bladder cancers; gallbladder cancers; localized malignant gallbladder neoplasm
Parent terms: is a biliary tract cancer; is a Gallbladder Neoplasms
Child terms with annotated genes: gallbladder carcinoma (35)
Evidence codes: IEA electronic annotation

Associated genes (31):
- apc.L (adenomatous polyposis coli L homeolog): implicated via orthology, IEA based on APC (Hsa)
- apc.S (adenomatous polyposis coli S homeolog): implicated via orthology, IEA based on APC (Hsa)
- apob.L (apolipoprotein B L homeolog): implicated via orthology, IEA based on APOB (Hsa)
- apob.S (apolipoprotein B S homeolog): implicated via orthology, IEA based on APOB (Hsa)
- apoe.L (apolipoprotein E L homeolog): implicated via orthology, IEA based on APOE (Hsa)
- apoe.S (apolipoprotein E S homeolog): implicated via orthology, IEA based on APOE (Hsa)
- axin2l.L (axin 2 like L homeolog): implicated via orthology, IEA based on AXIN2 (Hsa)
- axin2l.S (axin 2 like S homeolog): implicated via orthology, IEA based on AXIN2 (Hsa)
- bub1b.L (BUB1B, mitotic checkpoint serine/threonine kinase L homeolog): marker via orthology, IEA based on BUB1B (Hsa)
- calr.L (calreticulin homeolog L): marker via orthology, IEA based on CALR (Hsa)
- calr.S (calreticulin homeolog S): marker via orthology, IEA based on CALR (Hsa)
- cyp17a1.L (cytochrome P450 family 17 subfamily A member 1 L homeolog): implicated via orthology, IEA based on CYP17A1 (Hsa)
- cyp1a1.L (cytochrome P450 family 1 subfamily A member 1 L homeolog): implicated via orthology, IEA based on CYP1A1 (Hsa)
- cyp1a1.S (cytochrome P450 family 1 subfamily A member 1 S homeolog): implicated via orthology, IEA based on CYP1A1 (Hsa)
- dpyd.L (dihydropyrimidine dehydrogenase L homeolog): marker via orthology, IEA based on DPYD (Hsa)
- egf.L (epidermal growth factor L homeolog): implicated via orthology, IEA based on EGF (Hsa) | marker via orthology, IEA based on EGF (Hsa)
- gli1.L (GLI family zinc finger 1 L homeolog): implicated via orthology, IEA based on GLI1 (Hsa)
- gli1.S (GLI family zinc finger 1 S homeolog): implicated via orthology, IEA based on GLI1 (Hsa)
- gstm1.S (glutathione S-transferase mu 1 S homeolog): marker via orthology, IEA based on GSTM1 (Hsa)
- junb.L (jun B proto-oncogene L homeolog): marker via orthology, IEA based on JUNB (Hsa)
- junb.S (jun B proto-oncogene S homeolog): marker via orthology, IEA based on JUNB (Hsa)
- keap1.L (kelch like ECH associated protein 1 L homeolog): implicated via orthology, IEA based on KEAP1 (Hsa)
- keap1.S (kelch like ECH associated protein 1 S homeolog): implicated via orthology, IEA based on KEAP1 (Hsa)
- lrp1b.L (LDL receptor related protein 1B L homeolog): implicated via orthology, IEA based on LRP1B (Hsa)
- lrp1b.S (LDL receptor related protein 1B S homeolog): implicated via orthology, IEA based on LRP1B (Hsa)
- rbp4.L (retinol binding protein 4 L homeolog): marker via orthology, IEA based on RBP4 (Hsa)
- rbp4.S (retinol binding protein 4 S homeolog): marker via orthology, IEA based on RBP4 (Hsa)
- rictor.L (RPTOR independent companion of MTOR, complex 2 L homeolog): implicated via orthology, IEA based on RICTOR (Hsa)
- rictor.S (RPTOR independent companion of MTOR, complex 2 S homeolog): implicated via orthology, IEA based on RICTOR (Hsa)
- xrcc1.L (X-ray repair complementing defective repair in Chinese hamster cells 1 L homeolog): implicated via orthology, IEA based on XRCC1 (Hsa)
- xrcc1.S (X-ray repair complementing defective repair in Chinese hamster cells 1 S homeolog): implicated via orthology, IEA based on XRCC1 (Hsa)

Further genes annotated to more specific terms (35):
- cfl1.S (cofilin 1 (non-muscle) S homeolog)
- ptch1.S (patched 1 S homeolog)
- ifitm1.S (interferon induced transmembrane protein 1 S homeolog)
- gpx3.S (glutathione peroxidase 3 S homeolog)
- cfl1.L (cofilin 1 (non-muscle) L homeolog)
- ace.L (angiotensin I converting enzyme L homeolog)
- clptm1l.S (CLPTM1-like S homeolog)
- abo.3.L (ABO, alpha 1-3-N-acetylgalactosaminyltransferase and alpha 1-3-galactosyltransferase gene 3 L homeolog)
- abo.4.L (ABO, alpha 1-3-N-acetylgalactosaminyltransferase and alpha 1-3-galactosyltransferase gene 4 L homeolog)
- ubr5.L (ubiquitin protein ligase E3 component n-recognin 5 L homeolog)
- antxr1.S (ANTXR cell adhesion molecule 1 S homeolog)
- cdk1.L (cyclin-dependent kinase 1 L homeolog)
- actr3.L (ARP3 actin-related protein 3 homolog L homeolog)
- mtus1.S (microtubule associated scaffold protein 1 S homeolog)
- abop.L
- ddr2.S (discoidin domain receptor tyrosine kinase 2 S homeolog)
- rac1.L (Rac family small GTPase 1 L homeolog)
- actr3.S (ARP3 actin-related protein 3 homolog S homeolog)
- il10.L (interleukin 10 L homeolog)
- tgfa.L (transforming growth factor alpha L homeolog)
- tymp.L (thymidine phosphorylase L homeolog)
- cdk1.S (cyclin-dependent kinase 1 S homeolog)
- gpx3.L (glutathione peroxidase 3 L homeolog)
- il10.S (interleukin 10 S homeolog)
- tert.L (telomerase reverse transcriptase L homeolog)
- ubr5.S (ubiquitin protein ligase E3 component n-recognin 5 S homeolog)
- ptch1.L (patched 1 L homeolog)
- ddr2.L (discoidin domain receptor tyrosine kinase 2 L homeolog)
- mtus1.L (microtubule associated scaffold protein 1 L homeolog)
- tjp1.S (tight junction protein 1 S homeolog)
- abo.2.L (ABO, alpha 1-3-N-acetylgalactosaminyltransferase and alpha 1-3-galactosyltransferase gene 2 L homeolog)
- tgfa.S (transforming growth factor alpha S homeolog)
- ddr2l.S (discoidin domain receptor tyrosine kinase 2 like S homeolog)
- ifitm1.L (interferon induced transmembrane protein 1 L homeolog)
- antxr1.L (ANTXR cell adhesion molecule 1 L homeolog)
